GeneRIF Biological Term Annotations
Organism: Homo sapiens
Source: Harmonizome
Statements describing functions of genes distilled from biomedical publications

mre11nbs1: TP53BP1, TRIM28
hipk3: CYP11A1, DAXX, HIPK3, MAPK8
  homeodomain interacting protein kinase 3.  (NCBI Entrez Gene Database, 10114)
tfap2e: DKK4, TFAP2E
  transcription factor AP-2 epsilon (activating enhancer binding protein 2 epsilon).  (NCBI Entrez Gene Database, 339488)
nsd3: BRD4, NUTM1, NSD3
cyp3a513: CYP2C19, CYP3A4, CYP3A5
melanomaneutrophil: ITGAM, ITGB2
x11alpha: APBA1, APBA2, APP, FSBP, LRP8, RELN
cyp1a12b: CYP1A1, CYP2A6
ply: ABCB1, NFKB1, TLR4, TXNIP
tfgbeta: GREM1, TGFB1
tpck: AKT1, HAX1, IKBKB, NFKB1, PDPK1, RELA
nmb: RACK1, NMB, NMBR, PCBP1
  neuromedin B.  (NCBI Entrez Gene Database, 4828)
tffpapetide: CXCL8, IL6
dependencepsychosis: ADORA2A, OPRD1
rhein: MMP2, MMP9, TNF
  An anthracene that has formula C15H8O6. (Chemical Entities of Biological Interest Ontology, CHEBI_8825)
csnk1a1: CSNK1A1, G3BP2, SCARB2, SPRR2B
  casein kinase 1, alpha 1.  (NCBI Entrez Gene Database, 1452)
znf331: CDO1, ZNF331, ZSCAN18
  zinc finger protein 331. This gene encodes a zinc finger protein containing a KRAB (Kruppel-associated box) domain found in transcriptional repressors. A pseudogene of this gene is located on chromosome 17. Multiple alternatively spliced variants, encoding the same protein, have been identified. [provided by RefSeq, Dec 2011] (NCBI Entrez Gene Database, 55422)
cxcr21208ct: CXCL12, CXCR2
hsc3: CTNNA1, CXCL14, EXOC3
prp19: CDKN1A, KNSTRN, PRPF19
xrcc101: CCND1, XRCC1, XRCC3
hypochlorhydria: ALDH2, ATP1A1, IL1B
  reduced hydrochloric acid content of the gastric secretions (Mammalian Phenotype Ontology, MP_0008001)
zc3h15: TRAF2, ZC3H15
  zinc finger CCCH-type containing 15.  (NCBI Entrez Gene Database, 55854)
notch1hes1signaling: HES1, NOTCH1
ildr2: ILDR1, MARVELD2
  immunoglobulin-like domain containing receptor 2.  (NCBI Entrez Gene Database, 387597)
cyp3a51: ABCB1, CYP2C19, CYP2D6, CYP3A4, CYP3A5, POR
xpdcs: ERCC2, SIRT1
xdc: DKC1, TERT
xenobioticmetabolism: CYP1A1, GSTT1
  The chemical reactions and pathways involving a xenobiotic compound, a compound foreign to living organisms. Used of chemical compounds, e.g. a xenobiotic chemical, such as a pesticide. (Gene Ontology, GO_0006805)
btg4: BTG4, MIR34B, MIR34C
  B-cell translocation gene 4. The protein encoded by this gene is a member of the BTG/Tob family. This family has structurally related proteins that appear to have antiproliferative properties. This encoded protein can induce G1 arrest in the cell cycle. [provided by RefSeq, Jul 2008] (NCBI Entrez Gene Database, 54766)
